Transcription factor: SAFB (scaffold attachment factor B)
Species: Homo sapiens
Database: ChEA3 tissue library, heart
Content: genes co-expressed with the factor in samples of this tissue

Co-expressed genes (300):
PPM1G, TUBG1, ZNF282, PLEKHG3, RAB11FIP4, ELAVL1, WDR54, ADNP2, EPOR, RRP1, RAC3, EXD3, TGS1, RBM39, PSMD11, IFT81, COL9A1, EIF4G3, PSMC2, CXorf38, C17orf75, WDR83, ABCB10, STEEP1, EDF1,
SPACA6, FZR1, CEP126, ZNF567, RHBDD1, PRSS27, GNL3LP1, MTND5P29, MTND5P11, NRF1, NAMPTP1, MNDA, KCNJ5, UTP23, TUBAP2, ZNF160, MEMO1, PCNP, UBXN11, ZNF417, GSE1, SELENBP1, PBRM1, CHERP, KARS1,
LRRC37A3, DAPK1, KIFAP3, HACD2, GADD45A, POLDIP3, ZNF891, RPL19, RPL24, CNOT3, CCAR2, PLEKHM3, FGD1, KHDRBS1, QARS, LAS1L, PTOV1, ZKSCAN1, MED24, UBA1, PTPN11, RABL6, DMAP1, KIF2A, SSRP1,
DHFR, BIRC5, CLK2, PCLAF, CKAP2, FUS, PABPN1, NOLC1, TCEA2, RAPGEFL1, SMARCA4, WLS, CHST10, FOXP4, FERMT3, RNPS1, LLGL2, ZNF212, PCGF2, CXXC1, IFT27, RNF44, EBF4, EVL, RAB11FIP3,
PRMT1, CCDC120, LDB1, TOP3B, LIG1, PATZ1, GGT1, SEMA4C, SMARCB1, SF3B2, PRKD2, CACNA2D2, DDX51, VANGL2, PQBP1, NELFCD, PSMB7, POLL, DOT1L, TAB1, USP11, NBPF9, CLASRP, BICRA, UBTF,
GRIPAP1, NME4, CPSF1, NUP62, WDR6, SNRPD2, XAB2, LRBA, PDE9A, TMEM94, MATCAP1, ZNF777, NFRKB, SMAD4, TMT1A, GTF2IRD1, RTKN, DCAF15, BCL9, AAMP, MLST8, CPSF7, DHX34, PHF21A, GYG2,
GPS1, KLHDC4, IRS2, AATF, NELFA, FBXL5, TCF3, PRPF6, XRCC3, NOC4L, PCIF1, PBX2, EWSR1, ACIN1, PRCC, RHPN1, ASPA, FARSA, ANO8, PSMB1, GNAS, XRCC1, WDR7, KDM1A, SIN3B,
RFXANK, HROB, KMT2B, CHCHD6, CDK5RAP1, SNRNP200, DPH7, PLEKHH1, GIGYF1, AKAP8L, CCDC97, ZNF467, COPS7B, SF3A2, APEX1, PALD1, NRM, NCOA5, EIF4H, RSL1D1, POLA2, DAZAP1, ZNF775, SH3BP5, PPP1R26,
LRCH4, RAVER1, CTNNBL1, ZNF692, INPP5E, ZNF74, HNRNPUL1, PDE6B, C20orf96, EDC3, CERS1, BAP1, SMPD4, CRTAP, PRKRIP1, TXLNG, KDM6B, CSTF2, DBF4B, STK35, ACVR1B, CNTROB, HNRNPA2B1, PYGO2, CTPS2,
NISCH, PAK4, NIPSNAP1, NRBP1, OTUB1, ITM2C, GALE, TJAP1, HBG1, RNF14, ZNF517, IFT140, AFG3L2, TEAD2, TBC1D13, TGIF2, STARD3, KAT2A, ZNF346, THOC6, KHK, MED12, ERAL1, ZNF202, RANBP10,
MDK, TECR, SGSM3, PLEK, AAAS, COPS6, BCL2L12, STRN4, PTPRA, SNAPC4, TERF2, SNAP23, DNMT1, KATNB1, TRIM28, DEAF1, NONO, INPPL1, ZNF444, FANCE, SRSF8, TRAIP, MARK2, TRAP1, TAF6,
HDGF, CPSF4, RPS6KA1, NCAPH2, RHOT2, PNN, ALDH7A1, PRR12, ZSWIM5, HNRNPDL, HNRNPM, ZMYM3, UBE2O, RALGAPB, XRCC6, TMCO6, NELFB, XPO7, PTPN23, LRRC61, UNK, BEX1, ARHGAP44, FBL, DNM1
